Organism: Xenopus tropicalis
Source: Gene Ontology annotations
Aspect: biological process
Evidence codes: IEA electronic annotation

Genes annotated directly (2):
- ptdss1: acts upstream of or within, IEA
- ptdss2: acts upstream of or within, IEA

GO term: phosphatidylserine biosynthetic process
The chemical reactions and pathways resulting in the formation of phosphatidylserines, any of a class of glycerophospholipids in which the phosphatidyl group is esterified to the hydroxyl group of L-serine.
Identifier: GO:0006659
Synonyms: phosphatidylserine anabolism; phosphatidylserine biosynthesis; phosphatidylserine formation; phosphatidylserine synthesis
Parent terms: is a phosphatidylserine metabolic process; is a modified amino acid biosynthetic process; is a glycerophospholipid biosynthetic process
